Organism: Homo sapiens
Source: Harmonizome dataset CCLE Cell Line Gene CNV Profiles
Set type: cell line
Association: gene-cell line associations by copy number variation of gene across cell lines
Measurement: copy number variation by microarray

High copy number (788):
NBPF3, MOB2, LINC00842, SHLD2P1, FAM99B, KRTAP5-6, SLC6A13, MBL1P, SFTPD, LOC100288974, ZNF488, LARGE1, AGAP4, GDF2, GDF10, ZFAND4, RBP3, ATG4B, DTYMK, OR13A1, ALOX5, CCDC91, MARCHF8, MIR3156-1, OR5F1,
OR7E5P, TMEM72, CXCL12, ANKRD30BP3, WASHC2C, VWF, ING5, ZNF22-AS1, RASSF4, ZNF22, DEPP1, PRSS35, NEU4, LOC100130539, HNRNPA3P1, ZNF32, ZNF485, ZNF32-AS3, ZNF32-AS1, ZNF32-AS2, LINC00865, TENT5A, INSYN2A, NPY4R, LINC00619,
LINC00840, RWDD2A, PGM3, SNAP91, RSU1P2, DOP1A, UBE3D, RPP30, C10orf90, ME1, ANKRD1, HTR7, FANK1, NUDT9P1, LINC00502, CEP55, PPP1R3C, TNKS2, FGFBP3, KIF20B, FLJ37201, BTAF1, MIR4721, TUFM, MIR107,
PANK1, MARK2P9, IRAK1BP1, HMGN3-AS1, LINC00841, INA, LIPM, RPEL1, CYP26C1, CYP26A1, NT5C2, PCGF6, LIPJ, LIPF, LIPN, HHEX, RNLS, DNTT, OPALIN, MARCHF5, TM9SF3, TIMM23, MIR4682, TLL2, CD19,
RABEP2, LIPK, ZNF487, ZNF239, NPS, CPEB3, TEX36-AS1, IBTK, TEX36, MIR5189, ZFPM1, CSGALNACT2, FXYD4, ELOVL4, HNRNPF, TTK, MKI67, RASGEF1A, ADAM3A, MIR4484, DHX32, BCCIP, CYP2C8, CYP2C9, MGMT,
MIR378C, SH3BGRL2, CYP2C18, PCGF5, PRLHR, ATXN2L, MYOF, CYBA, MVD, IL17C, SLC16A12, IFIT5, IFIT1, IFIT1B, PHIP, HMGN3, EXOC6, PRDX3, SFXN4, PIK3AP1, MIR4679-1, MIR4679-2, ANKRD22, ENTPD1, BLNK,
MIR3157, FAS, FAS-AS1, KIF11, ACTA2, RBP4, LGI1, PDE6C, LCA5, MIR4678, FOXI2, MIR5100, FAM204A, BMS1, MIR346, CC2D2B, ZNF469, RAB11FIP2, TPBG, FLJ37035, LOC283038, NANOS1, UROS, MMP21, MINPP1,
RGR, GHITM, GPR15LG, CASC2, LRIT1, LRIT2, LINC00839, MIR4681, SNORA19, ZNF37BP, EIF3A, SYT15, STAMBPL1, FFAR4, EBF3, MIR4297, GLRX3, GPRIN2, HECTD2, HECTD2-AS1, CYP2C19, NDUFB8, SEC31B, CACUL1, MCMBP,
CTAGE7P, C10orf143, ADAM12, SEC23IP, IFIT2, IFIT3, BNIP3, PPP2R2D, CFL1P1, KLLN, SLIT1-AS1, IDE, LCOR, OPN4, LIPA, C10orf53, OGDHL, DENND10, SNAI3, GLUD1, RNF166, SNAI3-AS1, SNCG, ADIRF, MMRN2,
MSMB, SNORA12, FRA10AC1, ZNF518A, CWF19L1, NCOA4, ATAD1, CLRN3, MIR4722, CTU2, PLA2G6, C10orf71, PABPN1L, D2HGDH, TRAPPC2L, DRGX, ACSM6, APRT, CDT1, GRID1-AS1, PDLIM1, ZNF33B, GALNS, LINC01621, LMTK1,
EDRF1, LINC00858, TIAL1, CDHR1, RGS10, LOXL4, MIR1287, PAPSS2, CNNM1, BAG3, CNNM2, AS3MT, CYP17A1, BORCS7-ASMT, BORCS7, WNT8B, LINC01164, PTPRE, HIF1AN, BLOC1S2, SH2B1, ATP2A1, LOC100289092, OLMALINC, SCD,
PIPSL, PGBD3, PIEZO1, NKX2-3, PPRC1, NOLC1, WAPL, BMPR1A, AGAP11, FAM25A, SLC18A3, LDB3, NOC3L, CHUK, CPN1, ERLIN1, CHAT, KCNIP2, KCNIP2-AS1, NPM3, FGF8, OGA, HELLS, TMEM72-AS1, FAM245A,
LOC285000, LOC400558, LINC00304, CH25H, PLCE1-AS1, ACSF3, HPS6, FRAT1, ARHGAP19, FAAP24, CEP89, DPYSL4, CBFA2T3, TAF5, GRK5, C10orf88, CUZD1, R3HCC1L, BTRC, GOT1, LOC399815, FAM24B, HPS1, MIR4685, NUDT19,
RGS9BP, ANKRD27, FAM24B-CUZD1, PYROXD2, SPATA6, BCKDHB, INPP5F, POU3F3, ALDH18A1, TCTN3, PKD2L1, ERCC6, ENTPD7, CUTC, COX15, SLC25A28, PITX3, ELOVL3, ZRANB1, MIR4296, ENO4, SLC35G1, LDB1, NKX6-2, FAM53B,
TSLIG2, MIR3158-2, MIR3158-1, SORBS1, DPCD, POLL, FBXW4, DNAAF10, PNO1, CTBP2, TBC1D12, SLC22A31, CDH15, CALHM2, XPNPEP1, ADD3-AS1, MARVELD1, HNRNPA1P33, ADD3, ANKRD2, C10orf62, ZNF778, MRPS9, PLCE1, FRAT2,
SH3PXD2A-AS1, PLPP4, CEBPA-DT, CEBPA, DOCK1, C10orf120, PWWP2B, LINC02870, STK32C, DMBT1L1, MMS19, CALHM3, RHPN2, OAT, JAKMIP3, PSTK, IKZF5, NKX1-2, GPATCH1, FAM24A, LHPP, MIR1307, GOLGA7B, ATP5MK, CRTAC1,
TAS2R46, SPMIP5, SHTN1, C1D, BMP10, ARHGAP25, PLEK, CNRIP1, PROKR1, PPP3R1, CCSER2, CCNJ, ARMH3, DNMBP-AS1, DNMBP, SHLD2P3, MIR3663, VAX1, EMX2, KCNK18, RET, EMX2OS, SLC18A2, SFRP5, ZFYVE27,
SLC7A10, TDRD12, PI4K2A, MORN4, HOGA1, LRP3, UBTD1, WDR11-DT, LRRC27, PANTR1, SLC7A9, GPR45, TGFBRAP1, ADRA2A, RPL13AP6, FBXL15, NFKB2, PSD, MIR146B, C10orf95-AS1, C10orf95, CUEDC2, SMNDC1, RRP12, PDCD4-AS1,
MIR4680, SHOC2, BBIP1, GAL3ST2, PDCD4, NEURL1, BUB3, HMX2, HMX3, ACADSB, FBXO48, SMC3, ZNF511, TUBGCP2, KNDC1, VENTX, ADAM8, UTF1, MIR202, ADGRA1, RBM20, GPAM, ACTR1A, ENTPD1-AS1, MXI1,
LINC01114, EEF1AKMT2, LINC01102, LOC100287010, INPP5A, TRIM8, MIR4482, GSTO1, SNORA36C, NFU1, LOC100133920, GFPT1, GSTO2, DUSP5, GKN2, MIR3126, TCERG1L, HSPA12A, FHL2, CFAP46, SLK, ITPRIP, SLC29A3, LBX1, LBX1-AS1,
ABCC2, GBF1, PDZD8, ARHGAP22, AVPI1, CALHM1, EXOSC1, PGAM1, ZDHHC16, CHST15, NSMCE4A, PRAP1, FUOM, CALY, GPR26, GRID1, SLC68A1, ARL3, CPXM2, MIR609, WBP1L, ETAA1, PDCD11, MEIS1-AS3, MIR4778,
LINC01168, ANTXR1, GKN1, SFR1, MIR936, COL17A1, MIR548Q, SORCS3, SNORD98, SFXN3, TWNK, KAZALD1, LZTS2, PDZD7, SEMA4G, MIR608, MRPL43, TLX1NB, TLX1, RPL13AP5, TET1, FRG2B, TMEM273, FAM170B-AS1, FAM170B,
WDR11, MIR4294, VSTM4, SH3PXD2A, WDR88, WASHC2A, CFAP58, STN1, ACTG2, C2orf78, DUSP11, TPRKB, STAMBP, RAB11FIP5, SUFU, EGR4, DGUOK, ARHGAP19-SLIT1, TACC2, SLIT1, TET3, MTHFD2, BOLA3-DT, BOLA3, MOB1A,
TACR1, MIR3944, ECHS1, PAOX, CCDC172, GFRA1, PLEKHA1, ARMS2, MIR3941, SORCS1, SFXN2, MAPK8, HK2, SEMA4F, SLF2, LOC644838, DCLRE1A, NHLRC2, PLEKHS1, MIR4483, TGFA, SNRNP27, TEX261, OR7E91P, ANKRD53,
CD207, FIGLA, CLEC4F, ATP6V1B1, CHST10, PAX2, AAK1, NMS, AGAP6, AGAP7P, RPL31, DNA2, PDCL3, SLC25A16, ADAM6, EMX1, ASAH2B, LRRC18, CASP7, HABP2, POLE4, ELAC2, NRAP, LBX2-AS1, PCGF1,
TLX2, LBX2, CCDC142, MRPL53, WBP1, MOGS, TTC31, DQX1, INO80B, INO80B-WBP1, WDR54, RTKN, C2orf81, CFAP43, BTBD16, DYSF, ZNF638, CCT7, FBXO41, DOK1, M1AP, ZDHHC6, SPR, KIFBP, DDX21,
PNLIPRP2, PNLIPRP1, PNLIP, PNLIPRP3, SMYD5, PRADC1, NOTO, MIR5000, PSAP, ATE1, DDX50, VSIR, TRUB1, CNOT11, SNORD89, MIR5696, RNF149, ADRB1, VAX2, FHIP2A, MXD1, ASPRV1, A1CF, LONRF2, MIR4295,
ADD2, PCBD1, SGPL1, KRABD5, HTRA1, UNC5B-AS1, SIRT1, HERC4, UNC5B, PBLD, HNRNPH3, SPATA2L, ATOH7, RUFY2, HPSE2, ABRAXAS2, CLUHP3, PRF1, CCAR1, HS3ST3A1, ARHGAP44, WDFY4, HTRA2, AUP1, LOXL3,
AFAP1L2, CYP26B1, MIR605, DCTN1, SLC4A5, DCTN1-AS1, SFXN5, C10orf105, CDRT15P1, COX10-DT, TBATA, CREG2, RFX8, MIR2110, TDRD1, SNRPG, PCYOX1, SPOCK2, TIMCC, TIA1, CHMP1A, SPATA33, CDK10, NUTM2A, ALMS1,
ZC3H18, CDH23, LOC654342, LOC441666, FGFR2, EVA1A, VWA2, STOX1, IL1R1, MPHOSPH10, PAIP2B, NAT8, ACSL5, SRGN, C2orf92, DNAJB12, GMCL1, LRMDA, COL13A1, MICU1, TCF7L2, CCDC186, HTR1B, CHST3, DPEP1,
SPIRE2, PCBP1, URAHP, MIR4676, GAS8-AS1, PRDM7, TBC1D8, DBNDD1, VPS9D1-AS1, VPS9D1, MYPN, ANAPC16, GPAT2, SNORD68, SPG7, ABLIM1, CPNE7, RPL13, PALD1, ACTR1B, COX5B, VPS26A, CSTF2T, SLC67A2, TMEM182,
MACROH2A2, AIFM2, TYSND1, SAR1A, ANKRD11, UGP2, SGMS1, NPAS2, ZAP70, PCBP1-AS1, AFG3L1P, C2orf42, APLF

Low copy number (332):
TSC2 PKD1 MIR1225 SPINK13 SPINK1 RASA4CP SPDYE1 CFAP144P1 FTL GYS1 DHDH POU6F2-AS1 C7orf25 PSMA2 MRPL32 MRPS24 MIR3943 LOC100506895 BLVRA LINC00957 UBE2D4 POLR2J4 OGDH POLM DBNL
PPIA MYL7 YKT6 AEBP1 GCK POLD2 PGAM2 MIR4649 MIR4657 H2AZ2 DDX56 TMED4 NUDCD3 CAMK2B LOC646999 YAE1 RALA LINC00265 AQP1 LOC401320 GARS1 CRHR2 INMT MIR550A1 GGCT
MIR550B1 INHBA ZNRF2 DKFZP586I1420 FKBP14 MTURN MIR550A3 GPR141 MIR1200 SFRP4 EPDR1 STARD3NL AOAH-IT1 LINC00997 MIR550A2 ZNRF2P1 MIR550B2 RP9 LSM5 NT5C3A LOC100130673 FKBP9 KBTBD2 RP9P HERPUD2
LOC401324 HOXA3 HOXA4 HOXA5 HOXA2 HOXA6 HOXA7 HOXA10-HOXA9 HOXA-AS3 HOXA10-AS HOXA10 MIR196B HOTAIRM1 LINC02860 HOXA1 HOXA9 SKAP2 PRR15 TRIL SNORA9 SNHG15 PURB SNORA5B SNORA5C SNORA5A
MYO1G NACAD RAMP3 COA1 CACHD1 NEUROD6 MPLKIP FERD3L TWIST1 BAIAP2 CIB2 RNY5 SEPTIN7P2 ADCY1 IGFBP3 IGFBP1 DPY19L2P3 ZNRF2P2 NPC1L1 CBX3 NFE2L3 HNRNPA2B1 PRPS1L1 RPS2P32 SNX10
MALSU1 GPNMB LOC100506178 TOMM7 SNORD93 IL6 NUP42 DPY19L1 ITPRID1 VPS41 URGCP URGCP-MRPS24 ZMIZ2 MINDY4 INMT-MINDY4 INHBA-AS1 NOD1 BAX PLEKHA8 WIPF3 TMEM196 POLR1F MIR3146 AOAH IGF2BP3
NME8 MATCAP2 EEPD1 RPL23P8 SP4 DPY19L1P1 SP8 RYR3 TBX20 KIAA0087 LOC100506497 PPP1R17 FASTKD4 CCM2 ANLN GHRHR ANKMY2 SOSTDC1 AGR2 CHDH AHI1 AGR3 DPY19L2P1 JAZF1-AS1 TAX1BP1
HOXA11 HOXA13 HOTTIP HOXA11-AS EVX1 MIR148A ADAMTS16 FAM221A CLK2P1 CCDC126 HYCC1 NPVF CYCS SCRN1 ADCYAP1R1 AVL9 TRA2A CPVL OCLN SMARCA4 STK31 GSDME PALS2 LOC441204 KLHL7-DT
CDK13 OSBPL3 MACC1-AS1 MACC1 BMPER ITGB8 AHR LRRC72 MEOX2 MIR548F3 RERE IFT88 HIBADH NPY KLHL7 FDFT1 SEPTIN7 MICAL2 JAZF1 OMG EVI2B EVI2A LRRC52 LOC100133050 ST8SIA4
MIR583 LINC01554 SPATA9 RFESD GPR150 RHOBTB3 GLRX ARSK ERAP1 LIX1 RIOK2 SKIC3 LNPEP RGMB-AS1 RGMB LOC100289230 CHD1 SGK3 C8orf44-SGK3 MAGI2-AS3 BCAR3 ARL4A PCSK1 VGLL4 BZW2
TSPAN13 CRPPA-AS1 LOC400794 FAM174A ERAP2 SNX13 SCIN GRID2 TMEM161B-DT NBPF22P RAPGEF5 FAM81B CAST FREM2 COX7C SNORD138 CCNH MIR9-2 MIR9-2HG NF1 MIR3660 CETN3 HECW1 SPMIP4 MIR4280
SLCO4C1 TMEM161B STK17A SVIL CREB5 SUGCT MBLAC2 POLR3G NPSR1 GIN1 MACIR PPIP5K2 MEF2C PAM SLCO6A1 RASA1 ETV1 LYSMD3 ARRDC3-AS1 ARRDC3 DNAH11 NUDT12 AMPH STEAP1B HDAC9
DLC1 BICD1 CRPPA C18orf61 ABCB5 MPP7 NPSR1-AS1 NPIPB3 LOC100190986 RAB9BP1 LINC01002 CHN2 MCTP1 INPP4B ELL2 ADGRV1 PDE1C SLC7A5P2 SMG1P3 MYT1 OTOAP1 ELMO1 GLIS3 DGKB ARID1B
GLI3 OR4F17 BBS9 RORA ODF4 PLXDC2 CACNA1D

Gene set: SNU398
